Organism: Candida dubliniensis CD36
Source: Gene Ontology annotations
Aspect: molecular function
Evidence codes: IEA electronic annotation

Genes annotated directly (2):
- CD36_24690 (ubiquitin domain-containing protein DSK2): enables, IEA
- RAD10 (Rad10p): enables, IEA

Further genes annotated to more specific terms (1):
DDI1

GO term: polyubiquitin modification-dependent protein binding
Binding to a protein upon poly-ubiquitination of the target protein.
Identifier: GO:0031593
Parent terms: is a modification-dependent protein binding
Child terms with annotated genes: K48-linked polyubiquitin modification-dependent protein binding (1)
